# fascin

Organism: Homo sapiens
Source: Harmonizome dataset GeneRIF Biological Term Annotations
Set type: biological term
Association: gene-biological term associations from literature-supported statements describing functions of genes
Measurement: association by literature curation

Genes (32):
- F11R (F11 receptor)
- CCN1 (cellular communication network factor 1)
- RELA (RELA proto-oncogene, NF-kB subunit)
- PRKCG (protein kinase C gamma)
- CTTN (cortactin)
- CDH11 (cadherin 11)
- RAC1 (Rac family small GTPase 1)
- HIF1A (hypoxia inducible factor 1 subunit alpha)
- ACTA1 (actin alpha 1, skeletal muscle)
- SERPINH1 (serpin family H member 1)
- NFKB1 (nuclear factor kappa B subunit 1)
- MMP9 (matrix metallopeptidase 9)
- AKT1 (AKT serine/threonine kinase 1)
- TGFB1 (transforming growth factor beta 1)
- FSCN1P1 (fascin actin-bundling protein 1 pseudogene 1)
- RAB35 (RAB35, member RAS oncogene family)
- MIR145 (microRNA 145)
- HNF1A (HNF1 homeobox A)
- KRT14 (keratin 14)
- STAT3 (signal transducer and activator of transcription 3)
- CTNNB1 (catenin beta 1)
- VIM (vimentin)
- GLI3 (GLI family zinc finger 3)
- PTK2 (protein tyrosine kinase 2)
- FSCN1 (fascin actin-bundling protein 1)
- NR1H3 (nuclear receptor subfamily 1 group H member 3)
- IGF1 (insulin like growth factor 1)
- KRT4 (keratin 4)
- FSCN2 (fascin actin-bundling protein 2, retinal)
- CDH1 (cadherin 1)
- TUBB3 (tubulin beta 3 class III)
- CCN2 (cellular communication network factor 2)
